microRNA set: Dlgap5
Species: Mus musculus
Database: miEAA, miRTarBase mature

microRNAs (6):
- mmu-miR-3470b
- mmu-miR-1896
- mmu-miR-3085-3p
- mmu-miR-3087-3p
- mmu-miR-3113-5p
- mmu-miR-3064-5p
